# CID 5310655

Organism: Homo sapiens
Source: DGIdb

Targets (5):
- TP53 (tumor protein p53): DTC
- RAB9A (RAB9A, member RAS oncogene family): DTC
- NPC1 (NPC intracellular cholesterol transporter 1): DTC
- SMN1 (survival of motor neuron 1, telomeric): DTC
- SMN2 (survival of motor neuron 2, centromeric): DTC
